Organism: Homo sapiens
Source: ChEA3 tissue library, osteoblast
Content: genes co-expressed with the factor in samples of this tissue

Co-expressed genes (300):
RAB11B, CNOT3, ARAF, CSNK1D, CTDNEP1, UBALD1, PRR14, CRTC2, FIZ1, AGPAT1, INO80E, TAF6, HSF1, RTL8A, SCAF1, BRD4, FBRSL1, SORBS3, TRIP10, ZNF865, CHST14, ATN1, PRR12, RTL8C, SHISA5,
DLG4, FBRS, NECTIN2, ENTREP3, GNB2, MAP1S, KDELR1, PTMS, PBX2, MYPOP, ZNF580, RRAS, ZNF579, RANBP10, SETD1A, RFX1, ARAP3, CCNK, ACTMAP, MEN1, TFE3, PRCC, FRS3, BICRA, RNF26,
TEAD3, MAP2K7, SLC25A28, ZC3H3, FO538757.1, ZC3H18, GRAMD1A, RUSC1, TMEM39B, FOXP4, CLPTM1, INTS15, NRSN2, RING1, NCOR2, HSPB1, TMEM256-PLSCR3, MED25, RNF220, BORCS8-MEF2B, SCAMP4, ATP1A1, ATP6V0C, TMUB1, CIZ1,
INTS11, ZNF358, EBF4, TLE5, SLC2A4RG, RPAP1, SYDE1, GSK3A, CITED4, ZNF414, EPN1, RUSF1, C11orf68, SF3A2, HNRNPUL2-BSCL2, ATXN2L, ANKRD13C-DT, PPDPF, ZFAND3, RELA, USP21, PRICKLE4, TAB1, RNPEPL1, ZFPM1,
PTPN23, GNAS, SAFB, DNM1, PRKCSH, REXO1, PCBP1, RXRB, HDAC7, RANBP3, CAND2, TTYH3, MLXIP, NIPAL4, GPR137, KLC2, CXXC1, FAM222B, FLT1, SLC75A1, TMCO6, MED15, GRIN2D, RAVER1, CLASRP,
KCND1, DAZAP1, TNFSF12, OXA1L, INAFM1, CHERP, BSG, TJAP1, ZNF384, ANKRD53, PNPLA2, COPS7B, PDAP1, SOX12, CCDC9, GAL3ST4, PI4KAP2, ZNF703, TOR2A, ATXN7L3, TGFBR3L, RP11-1035H13.3, ITM2C, RP11-350E12.5, HOXC12,
BTBD2, BRD3, SYMPK, MTA1, KLF16, SP2, ARHGEF1, RBPMS, TICAM1, PDLIM7, PCBP2, ADAT3, RNF44, CTF1, CDC42EP4, DNAJC4, RNASEK-C17orf49, MED16, RPL36A-HNRNPH2, ZNF444, CSK, SIRT6, GGN, MIDN, PPP1R12C,
TFEB, MYD88, RAC1, ZCCHC3, TMEM161A, SNRNP70, ZNF598, CEL, FZD2, MAP7D1, SIRT3, PPP1R13L, TSC22D4, MAPKAPK2, AMN, ISYNA1, SF1, TMEM259, VSIG10L, MARK4, CBARP, GLI2, SEMA4G, ZNF513, VPS28,
TRAPPC1, TAF4, LRRC24, GTF2H4, PIGT, ZFYVE19, PI4KB, CHKB-CPT1B, BAHD1, PPP5C, FBN2, ATG4B, PPM1J, ADAMTS7P1, UBE2I, UBE2J2, ZNF628, IFITM3, GRINA, COASY, ADA2, SPATA2, USB1, PGGHG, SIX5,
MGAT1, CPSF7, SSBP4, SF3B4, AC234582.2, ZYX, MGRN1, MEF2D, PARP4P2, KMT2B, FGD1, REEP6, CSNK1E, CSPG4P5, AGRN, PLA2G4B, MARK2, RHOT2, KRI1, MAP4K2, U2AF2, LRFN3, BCRP3, SLC35A4, CTD-2576F9.1,
MAMDC2, NIT1, CYB5R3, TUT1, ZDHHC8, TGFB1I1, GPKOW, P2RY11, ZNF362, SEZ6L2, CDC42EP5, ATXN7L2, TMEM222, PYGO2, MOSPD3, PDE4A, PRRC2A, OXER1, ARHGDIA, SEC24C, COL18A1, WDR6, TRABD, KLHL38, KHSRP,
ZNF319, ZBTB45, RHOU, RTN2, ALG3, ANAPC2, ZNF575, CRELD1, SLC39A1, GTPBP3, PDLIM1, AEBP1, BCL3, SLC4A11, MINK1, AKT1S1, CROCCP1, GGA1, ECH1, IRF2BPL, ZNF296, SMPD4, RASGRP2, IER2, BCAR1

Transcription factor: PCGF2 (polycomb group ring finger 2)
